Set: Restlessness
Species: Homo sapiens
Database: Enrichr library DisGeNET
Set type: genes associated with a disease
Resource: https://www.disgenet.org

Genes (20):
AMT C9orf72 CHMP2B CLN8 DEFB1 GCSH GLDC GRN IRS1 KDM5C LIN28A MAPT PRNP PSEN1 REST SQSTM1 TMEM106B TREM2 TSEN54 VCP
